Set: MP:0006097 abnormal cerebellar lobule formation
Species: Mus musculus
Database: Enrichr library MGI Mammalian Phenotype 2017
Set type: genes associated with a phenotype

Genes (9):
- Unc5c (unc-5 netrin receptor C)
- Neurod4 (neurogenic differentiation 4)
- Ctnna2 (catenin alpha 2)
- B4galt2 (UDP-Gal:betaGlcNAc beta 1,4- galactosyltransferase, polypeptide 2)
- Fign (fidgetin)
- Pax5 (paired box 5)
- Kcnj6 (potassium inwardly-rectifying channel, subfamily J, member 6)
- Mid1 (midline 1)
- Skor2 (SKI family transcriptional corepressor 2)
